Organism: Danio rerio
Source: Gene Ontology annotations
Aspect: biological process
Evidence codes: IBA biological aspect of ancestor; ISS sequence or structural similarity

Genes annotated directly (2):
- ddrgk1 (DDRGK domain containing 1): involved in, ISS; IBA
- ufl1 (UFM1-specific ligase 1): involved in, ISS

GO term: negative regulation of IRE1-mediated unfolded protein response
Any process that stops, prevents or reduces the frequency, rate or extent of the IRE1-mediated unfolded protein response.
Identifier: GO:1903895
Synonyms: down regulation of endoplasmic reticulum unfolded protein response; IRE1 signaling; down regulation of IRE1 branch of UPR; down regulation of IRE1-mediated unfolded protein response; down regulation of UPR signaling by IRE1 stress sensor; down-regulation of endoplasmic reticulum unfolded protein response; IRE1 signaling; down-regulation of IRE1 branch of UPR
Parent terms: is a negative regulation of endoplasmic reticulum unfolded protein response; is a regulation of IRE1-mediated unfolded protein response
Regulates: negatively regulates IRE1-mediated unfolded protein response
